Organism: Rattus norvegicus
Source: Gene Ontology annotations
Aspect: molecular function
Evidence codes: IBA biological aspect of ancestor; IDA direct assay; IEA electronic annotation

Genes annotated directly (2):
- Crhr2: enables, IDA PMID:12942143; IDA PMID:19334530; IBA; IEA
- Crhr1: enables, IDA PMID:12942143; IBA; IEA

GO term: corticotropin-releasing hormone receptor activity
Combining with corticotropin-releasing hormone and transmitting the signal to initiate a change in cell activity.
Identifier: GO:0043404
Synonyms: adrenocorticotropin-releasing hormone receptor activity; corticotropin-releasing factor receptor activity; CRF receptor activity; CRH receptor activity
Parent terms: is a signaling receptor activity
